Pathway: Lansoprazole Metabolism Pathway
Species: Rattus norvegicus
Database: PathWhiz, Enrichment Map gene sets
Identifier: PW000590
Note: members projected from human orthologs

Genes (2):
- Atp4a (ATPase H+/K+ transporting subunit alpha)
- Atp4b (ATPase H+/K+ transporting subunit beta)
